# SMAD2 (SMAD family member 2) (part 4 of 4)

Organism: Homo sapiens
Source: TFLink, small- and large-scale evidence

Targets, continued:
SLC15A2, SLC15A3, SLC15A4, SLC16A1, SLC16A10, SLC16A12, SLC16A13, SLC16A14, SLC16A2, SLC16A3, SLC16A5, SLC16A6, SLC16A7, SLC16A9, SLC17A3, SLC17A5, SLC17A7, SLC18B1, SLC19A1, SLC19A2, SLC19A3, SLC1A1, SLC1A2, SLC1A3, SLC1A4,
SLC1A5, SLC20A1, SLC20A2, SLC22A11, SLC22A15, SLC22A16, SLC22A17, SLC22A2, SLC22A23, SLC22A3, SLC22A31, SLC22A4, SLC22A5, SLC23A1, SLC24A1, SLC24A2, SLC24A3, SLC24A4, SLC25A1, SLC25A10, SLC25A11, SLC25A12, SLC25A13, SLC25A14, SLC25A15,
SLC25A16, SLC25A17, SLC25A18, SLC25A19, SLC25A20, SLC25A21, SLC25A22, SLC25A23, SLC25A24, SLC25A25, SLC25A26, SLC25A27, SLC25A28, SLC25A29, SLC25A3, SLC25A30, SLC25A32, SLC25A33, SLC25A35, SLC25A36, SLC25A37, SLC25A38, SLC25A39, SLC25A4, SLC25A40,
SLC25A42, SLC25A43, SLC25A44, SLC25A45, SLC25A46, SLC25A48, SLC25A5, SLC25A51, SLC25A53, SLC25A6, SLC26A1, SLC26A11, SLC26A2, SLC26A6, SLC26A8, SLC26A9, SLC27A1, SLC27A2, SLC27A3, SLC27A4, SLC27A5, SLC27A6, SLC29A1, SLC29A2, SLC29A3,
SLC2A1, SLC2A10, SLC2A11, SLC2A12, SLC2A13, SLC2A14, SLC2A3, SLC2A4, SLC2A4RG, SLC2A5, SLC2A6, SLC2A8, SLC2A9, SLC30A1, SLC30A10, SLC30A2, SLC30A3, SLC30A4, SLC30A5, SLC30A6, SLC30A7, SLC30A8, SLC30A9, SLC31A1, SLC31A2,
SLC33A1, SLC33A2, SLC34A2, SLC35A1, SLC35A2, SLC35A3, SLC35A4, SLC35A5, SLC35B1, SLC35B2, SLC35B3, SLC35B4, SLC35C1, SLC35D1, SLC35D2, SLC35D3, SLC35D4, SLC35E1, SLC35E2A, SLC35E2B, SLC35E3, SLC35E4, SLC35F1, SLC35F2, SLC35F3,
SLC35F4, SLC35F5, SLC35F6, SLC35G1, SLC35G2, SLC35G5, SLC35H1, SLC36A1, SLC36A2, SLC36A4, SLC37A1, SLC37A2, SLC37A3, SLC38A1, SLC38A10, SLC38A12, SLC38A2, SLC38A3, SLC38A6, SLC38A7, SLC38A8, SLC38A9, SLC39A1, SLC39A10, SLC39A11,
SLC39A13, SLC39A14, SLC39A2, SLC39A3, SLC39A6, SLC39A7, SLC39A8, SLC39A9, SLC3A2, SLC40A1, SLC41A1, SLC41A2, SLC41A3, SLC43A1, SLC43A2, SLC44A1, SLC44A2, SLC44A3, SLC44A4, SLC45A3, SLC45A4, SLC46A1, SLC46A3, SLC47A1, SLC48A1,
SLC49A3, SLC49A4, SLC4A10, SLC4A11, SLC4A1AP, SLC4A2, SLC4A3, SLC4A4, SLC4A5, SLC4A7, SLC4A8, SLC50A1, SLC51A, SLC52A1, SLC52A2, SLC52A3, SLC5A10, SLC5A2, SLC5A3, SLC5A5, SLC5A6, SLC60A1, SLC60A2, SLC61A1, SLC66A1,
SLC66A1LP, SLC66A2, SLC66A3, SLC67A1, SLC67A2, SLC68A1, SLC6A1, SLC6A11, SLC6A12, SLC6A15, SLC6A17, SLC6A2, SLC6A20, SLC6A3, SLC6A4, SLC6A6, SLC6A7, SLC6A8, SLC6A9, SLC71A1, SLC71A2, SLC71A3P, SLC75A1, SLC7A1, SLC7A11,
SLC7A2, SLC7A3, SLC7A5, SLC7A6, SLC7A6OS, SLC7A7, SLC7A8, SLC8A1, SLC8A2, SLC8A3, SLC8B1, SLC9A1, SLC9A2, SLC9A5, SLC9A6, SLC9A7, SLC9A8, SLC9A9, SLC9B1, SLC9B2, SLC9D1, SLCO1A2, SLCO2A1, SLCO3A1, SLCO4A1,
SLCO5A1, SLF1, SLF2, SLFN11, SLFN12, SLFN13, SLFN5, SLIRP, SLIRP-OT1, SLIT1, SLIT2, SLIT3, SLITRK2, SLITRK4, SLITRK5, SLK, SLMAP, SLN, SLTM, SLU7, SLURP1, SLX4, SLX4IP, SLX9, SMAD1,
SMAD2, SMAD3, SMAD4, SMAD5, SMAD6, SMAD7, SMAD9, SMAGP, SMAP1, SMAP2, SMARCA1, SMARCA2, SMARCA4, SMARCA5, SMARCAD1, SMARCAL1, SMARCB1, SMARCC1, SMARCC2, SMARCD1, SMARCD2, SMARCD3, SMARCE1, SMC1A, SMC1B,
SMC2, SMC3, SMC4, SMC5, SMC6, SMCHD1, SMCO4, SMCR8, SMDT1, SMG1, SMG5, SMG6, SMG7, SMG8, SMG9, SMIM1, SMIM10, SMIM10L1, SMIM10L2A, SMIM10L2B, SMIM12, SMIM13, SMIM14, SMIM15, SMIM19,
SMIM20, SMIM26, SMIM29, SMIM30, SMIM31, SMIM32, SMIM5, SMIM7, SMIM8, SMKR1, SMNDC1, SMO, SMOC1, SMOX, SMPD1, SMPD2, SMPD3, SMPD4, SMPDL3B, SMS, SMTN, SMTNL2, SMU1, SMUG1, SMURF1,
SMURF2, SMYD2, SMYD3, SMYD4, SMYD5, SNAI1, SNAI2, SNAI3, SNAP23, SNAP25, SNAP29, SNAP47, SNAP91, SNAPC1, SNAPC2, SNAPC3, SNAPC4, SNAPC5, SNAPIN, SNCA, SNCAIP, SNCB, SND1, SNED1, SNF8,
SNIP1, SNN, SNORC, SNPH, SNRK, SNRNP200, SNRNP25, SNRNP27, SNRNP35, SNRNP40, SNRNP48, SNRNP70, SNRPA, SNRPA1, SNRPB, SNRPB2, SNRPC, SNRPD1, SNRPD2, SNRPD3, SNRPE, SNRPF, SNRPG, SNRPN, SNTB1,
SNTB2, SNTG1, SNTG2, SNU13, SNUPN, SNURF, SNW1, SNX1, SNX10, SNX11, SNX12, SNX13, SNX14, SNX15, SNX16, SNX17, SNX18, SNX19, SNX2, SNX21, SNX22, SNX24, SNX25, SNX27, SNX29,
SNX3, SNX30, SNX31, SNX32, SNX33, SNX4, SNX5, SNX6, SNX7, SNX8, SNX9, SOAT1, SOBP, SOCS1, SOCS2, SOCS3, SOCS4, SOCS5, SOCS6, SOCS7, SOD1, SOD2, SOHLH2, SON, SORBS1,
SORBS2, SORBS3, SORCS1, SORCS2, SORCS3, SORD, SORL1, SORT1, SOS1, SOS2, SOSTDC1, SOWAHA, SOWAHB, SOWAHC, SOWAHD, SOX10, SOX11, SOX12, SOX13, SOX14, SOX15, SOX2, SOX21, SOX5, SOX6,
SOX7, SOX8, SOX9, SP1, SP100, SP110, SP140L, SP2, SP3, SP4, SP5, SP6, SP7, SP8, SP9, SPA17, SPACA5, SPACA6, SPACA9, SPAG1, SPAG16, SPAG17, SPAG4, SPAG5, SPAG6,
SPAG7, SPAG9, SPARC, SPARCL1, SPART, SPAST, SPATA1, SPATA12, SPATA13, SPATA17, SPATA18, SPATA2, SPATA20, SPATA24, SPATA2L, SPATA3, SPATA32, SPATA33, SPATA4, SPATA46, SPATA6, SPATA6L, SPATA7, SPATC1L, SPATS2,
SPATS2L, SPC24, SPC25, SPCS1, SPCS2, SPCS3, SPDEF, SPDL1, SPDYA, SPDYC, SPECC1, SPECC1L, SPEF1, SPEF2, SPEG, SPEN, SPESP1, SPG11, SPG21, SPG7, SPHK1, SPHK2, SPHKAP, SPICE1, SPIDR,
SPIN1, SPIN2B, SPIN3, SPIN4, SPINDOC, SPINK2, SPINK4, SPINK5, SPINT1, SPINT2, SPIRE1, SPIRE2, SPMIP4, SPMIP5, SPMIP8, SPNS1, SPNS2, SPOCD1, SPOCK1, SPOCK3, SPON2, SPOP, SPOPL, SPOUT1, SPPL2A,
SPPL2B, SPPL3, SPR, SPRED1, SPRED2, SPRED3, SPRING, SPRTN, SPRY1, SPRY2, SPRY4, SPRYD3, SPRYD4, SPRYD7, SPSB1, SPSB2, SPSB3, SPSB4, SPTAN1, SPTB, SPTBN1, SPTBN4, SPTBN5, SPTLC1, SPTLC2,
SPTLC3, SPTSSA, SPTSSB, SPTY2D1, SPX, SQLE, SQOR, SQSTM1, SRA1, SRARP, SRBD1, SRC, SRCAP, SRCIN1, SRD5A1, SRD5A2, SRD5A3, SREBF1, SREBF2, SREK1, SREK1IP1, SRF, SRFBP1, SRGAP1, SRGAP2,
SRGAP2C, SRGAP3, SRGN, SRI, SRM, SRP14, SRP19, SRP54, SRP68, SRP72, SRP9, SRPK1, SRPK2, SRPRA, SRPRB, SRPX, SRR, SRRD, SRRM1, SRRM2, SRRM3, SRRM4, SRRM5, SRRT, SRSF1,
SRSF10, SRSF11, SRSF12, SRSF2, SRSF3, SRSF4, SRSF5, SRSF6, SRSF7, SRSF8, SRSF9, SRXN1, SS18, SS18L1, SS18L2, SSB, SSBP1, SSBP2, SSBP3, SSBP4, SSC4D, SSC5D, SSH1, SSH2, SSH3,
SSNA1, SSPN, SSPOP, SSR1, SSR2, SSR3, SSR4, SSRP1, SST, SSTR2, SSTR5, SSU72, SSX2IP, ST13, ST18, ST20, ST3GAL1, ST3GAL2, ST3GAL3, ST3GAL4, ST3GAL5, ST3GAL6, ST6GAL1, ST6GAL2, ST6GALNAC1,
ST6GALNAC2, ST6GALNAC3, ST6GALNAC4, ST6GALNAC5, ST6GALNAC6, ST7, ST7L, ST8SIA1, ST8SIA2, ST8SIA4, ST8SIA5, ST8SIA6, STAC, STAG1, STAG2, STAG3, STAM, STAM2, STAMBP, STAMBPL1, STAP1, STAP2, STARD10, STARD13, STARD3,
STARD3NL, STARD4, STARD5, STARD6, STARD7, STARD8, STARD9, STAT1, STAT2, STAT3, STAT4, STAT6, STAU1, STAU2, STC1, STC2, STEAP1, STEAP1B, STEAP2, STEAP3, STEAP4, STEEP1, STIL, STIM1, STIM2,
STIMATE, STIMATE-MUSTN1, STIP1, STK10, STK11, STK11IP, STK16, STK17A, STK17B, STK24, STK25, STK26, STK3, STK32A, STK32B, STK32C, STK33, STK35, STK36, STK38, STK38L, STK4, STK40, STKLD1, STMN1,
STMN3, STMND1, STMP1, STN1, STOM, STOML1, STOML2, STON2, STOX1, STOX2, STPG1, STPG2, STPG3, STRA6, STRADA, STRADB, STRAP, STRBP, STRIP1, STRIP2, STRN, STRN3, STRN4, STT3A, STT3B,
STUB1, STUM, STX10, STX11, STX12, STX16, STX16-NPEPL1, STX17, STX18, STX1A, STX1B, STX2, STX3, STX5, STX6, STX7, STX8, STXBP1, STXBP2, STXBP3, STXBP4, STXBP5, STXBP5L, STYK1, STYX,
STYXL1, SUB1, SUCLA2, SUCLG1, SUCLG2, SUCO, SUDS3, SUFU, SUGCT, SUGP1, SUGP2, SUGT1, SULF1, SULF2, SULT1A1, SULT2B1, SULT4A1, SULT6B1, SUMF1, SUMF2, SUMO1, SUMO2, SUMO3, SUN1, SUN2,
SUN3, SUOX, SUPT16H, SUPT20H, SUPT3H, SUPT4H1, SUPT5H, SUPT6H, SUPT7L, SUPV3L1, SURF1, SURF2, SURF4, SURF6, SUSD1, SUSD2, SUSD4, SUSD5, SUSD6, SUV39H1, SUV39H2, SUZ12, SV2A, SV2B, SV2C,
SVBP, SVEP1, SVIL, SVIP, SVOP, SVOPL, SWAP70, SWI5, SWSAP1, SWT1, SYAP1, SYBU, SYCE1L, SYCE2, SYCE3, SYCP2, SYCP2L, SYDE1, SYDE2, SYF2, SYK, SYMPK, SYN1, SYN2, SYN3,
SYNC, SYNCRIP, SYNDIG1, SYNDIG1L, SYNE1, SYNE2, SYNE4, SYNGAP1, SYNGR1, SYNGR2, SYNGR3, SYNGR4, SYNJ1, SYNJ2, SYNJ2BP, SYNJ2BP-COX16, SYNM, SYNPO, SYNPO2, SYNPR, SYNRG, SYP, SYPL1, SYPL2, SYS1,
SYS1-DBNDD2, SYT1, SYT10, SYT11, SYT13, SYT14, SYT15, SYT17, SYT2, SYT3, SYT5, SYT6, SYT7, SYT8, SYT9, SYTL1, SYTL2, SYVN1, SZRD1, SZT2, TAB1, TAB2, TAB3, TAC1, TACC1,
TACC2, TACC3, TACO1, TACR1, TADA1, TADA2B, TADA3, TAF1, TAF10, TAF11, TAF12, TAF13, TAF15, TAF1A, TAF1B, TAF1C, TAF1D, TAF2, TAF3, TAF4, TAF4B, TAF5, TAF5L, TAF6, TAF6L,
TAF7, TAF8, TAF9, TAF9B, TAFA2, TAFA4, TAFA5, TAFAZZIN, TAGLN, TAGLN2, TAGLN3, TAL1, TALDO1, TAMALIN, TAMM41, TANC1, TANGO2, TANGO6, TANK, TAOK1, TAOK2, TAOK3, TAP1, TAP2, TAPBP,
TAPBPL, TAPT1, TARBP1, TARBP2, TARDBP, TARS1, TARS2, TARS3, TAS1R1, TAS2R14, TASOR, TASOR2, TASP1, TATDN1, TATDN2, TATDN3, TAX1BP1, TAX1BP3, TBC1D1, TBC1D10A, TBC1D10B, TBC1D12, TBC1D13, TBC1D14, TBC1D15,
TBC1D16, TBC1D17, TBC1D19, TBC1D2, TBC1D20, TBC1D22A, TBC1D22B, TBC1D23, TBC1D24, TBC1D25, TBC1D2B, TBC1D30, TBC1D31, TBC1D32, TBC1D4, TBC1D5, TBC1D7, TBC1D8, TBC1D8B, TBC1D9, TBC1D9B, TBCA, TBCB, TBCC, TBCCD1,
TBCD, TBCE, TBCEL, TBCK, TBK1, TBKBP1, TBL1X, TBL1XR1, TBL2, TBL3, TBP, TBPL1, TBR1, TBX1, TBX15, TBX18, TBX2, TBX20, TBX22, TBX3, TBX4, TBX5, TBX6, TBXAS1, TBXT,
TC2N, TCAF1, TCAIM, TCAP, TCEA1, TCEA2, TCEA3, TCEAL1, TCEAL4, TCEAL8, TCEAL9, TCEANC, TCEANC2, TCERG1, TCERG1L, TCF12, TCF19, TCF20, TCF24, TCF25, TCF3, TCF4, TCF7, TCF7L1, TCF7L2,
TCFL5, TCHP, TCIRG1, TCN2, TCOF1, TCP1, TCP11, TCP11L1, TCP11L2, TCTA, TCTN1, TCTN2, TCTN3, TDG, TDH, TDP1, TDP2, TDRD10, TDRD3, TDRD5, TDRD7, TDRKH, TDRP, TEAD1, TEAD2,
TEAD3, TEAD4, TEC, TECPR1, TECPR2, TECR, TEDC1, TEDC2, TEF, TEFM, TEKT3, TELO2, TEN1, TENM2, TENM3, TENM4, TENT2, TENT4A, TENT4B, TENT5A, TENT5B, TENT5C, TEP1, TEPSIN, TERF1,
TERF2, TERF2IP, TES, TESK2, TESMIN, TESPA1, TET1, TET2, TET3, TEX10, TEX14, TEX19, TEX2, TEX22, TEX261, TEX264, TEX30, TEX38, TEX9, TFAM, TFAP2A, TFAP2B, TFAP2C, TFAP2E, TFAP4,
TFB1M, TFB2M, TFCP2, TFCP2L1, TFDP1, TFDP2, TFE3, TFEB, TFF3, TFG, TFIP11, TFPI2, TFPT, TFR2, TFRC, TGDS, TGFA, TGFB1, TGFB1I1, TGFB2, TGFB3, TGFBI, TGFBR1, TGFBR2, TGFBR3,
TGFBRAP1, TGIF1, TGIF2, TGIF2-RAB5IF, TGM1, TGM2, TGOLN2, TGS1, THADA, THAP1, THAP10, THAP11, THAP12, THAP2, THAP3, THAP4, THAP5, THAP6, THAP7, THAP8, THAP9, THBS1, THBS2, THBS3, THBS4,
THEM4, THEM6, THEMIS2, THNSL1, THNSL2, THOC1, THOC2, THOC3, THOC5, THOC6, THOC7, THOP1, THPO, THRAP3, THRB, THSD1, THSD4, THSD7A, THTPA, THUMPD1, THUMPD2, THUMPD3, THY1, THYN1, TIA1,
TIAL1, TIAM1, TIAM2, TICAM1, TICAM2, TICRR, TIFA, TIGAR, TIGD1, TIGD3, TIGD4, TIGD5, TIGD6, TIGD7, TIMCC, TIMELESS, TIMM10, TIMM10B, TIMM13, TIMM17A, TIMM17B, TIMM21, TIMM22, TIMM23, TIMM23B,
TIMM29, TIMM44, TIMM50, TIMM8A, TIMM8B, TIMM9, TIMMDC1, TIMP1, TIMP2, TIMP3, TIMP4, TINAGL1, TINCR, TINF2, TIPARP, TIPE1, TIPIN, TIPRL, TIRAP, TJAP1, TJP1, TJP2, TJP3, TK1, TK2,
TKFC, TKT, TLCD1, TLCD2, TLCD3A, TLCD3B, TLCD4, TLCD4-RWDD3, TLCD5, TLDC2, TLE1, TLE2, TLE3, TLE4, TLE5, TLE6, TLK1, TLK2, TLL1, TLL2, TLN1, TLN2, TLNRD1, TLR1, TLR4,
TLR5, TLR6, TLX1, TLX2, TLX3, TM2D1, TM2D2, TM2D3, TM7SF2, TM7SF3, TM9SF1, TM9SF2, TM9SF3, TM9SF4, TMA16, TMA7, TMBIM1, TMBIM4, TMBIM6, TMC1, TMC2, TMC4, TMC5, TMC6, TMC7,
TMC8, TMCC1, TMCC2, TMCC3, TMCO1, TMCO4, TMCO6, TMED1, TMED10, TMED2, TMED3, TMED4, TMED5, TMED7, TMED8, TMED9, TMEFF1, TMEFF2, TMEM100, TMEM101, TMEM102, TMEM105, TMEM106A, TMEM106B, TMEM106C,
TMEM107, TMEM108, TMEM109, TMEM11, TMEM114, TMEM115, TMEM116, TMEM117, TMEM120A, TMEM120B, TMEM121, TMEM121B, TMEM123, TMEM125, TMEM126A, TMEM126B, TMEM127, TMEM128, TMEM129, TMEM130, TMEM131, TMEM131L, TMEM132A, TMEM132B, TMEM132D,
TMEM132E, TMEM134, TMEM135, TMEM138, TMEM139, TMEM141, TMEM143, TMEM144, TMEM147, TMEM14A, TMEM14B, TMEM14C, TMEM150A, TMEM150C, TMEM151B, TMEM154, TMEM160, TMEM161A, TMEM161B, TMEM163, TMEM164, TMEM165, TMEM167B, TMEM168, TMEM169,
TMEM17, TMEM170A, TMEM170B, TMEM171, TMEM175, TMEM177, TMEM178A, TMEM178B, TMEM179, TMEM179B, TMEM18, TMEM181, TMEM182, TMEM183A, TMEM184A, TMEM184B, TMEM184C, TMEM185A, TMEM185B, TMEM186, TMEM187, TMEM190, TMEM192, TMEM196, TMEM198,
TMEM200A, TMEM200B, TMEM200C, TMEM201, TMEM203, TMEM205, TMEM208, TMEM209, TMEM214, TMEM215, TMEM216, TMEM217, TMEM218, TMEM219, TMEM220, TMEM221, TMEM222, TMEM223, TMEM225B, TMEM229A, TMEM229B, TMEM230, TMEM231, TMEM232, TMEM233,
TMEM234, TMEM237, TMEM238L, TMEM242, TMEM243, TMEM245, TMEM248, TMEM25, TMEM250, TMEM253, TMEM254, TMEM255A, TMEM255B, TMEM256, TMEM256-PLSCR3, TMEM258, TMEM259, TMEM26, TMEM260, TMEM263, TMEM266, TMEM267, TMEM268, TMEM269, TMEM271,
TMEM272, TMEM33, TMEM35B, TMEM37, TMEM38A, TMEM38B, TMEM39A, TMEM39B, TMEM40, TMEM41A, TMEM41B, TMEM42, TMEM43, TMEM44, TMEM45A, TMEM45B, TMEM47, TMEM50A, TMEM50B, TMEM51, TMEM52, TMEM52B, TMEM53, TMEM54, TMEM59,
TMEM59L, TMEM60, TMEM62, TMEM63A, TMEM63B, TMEM63C, TMEM64, TMEM65, TMEM67, TMEM68, TMEM69, TMEM70, TMEM72, TMEM74B, TMEM79, TMEM80, TMEM86A, TMEM87A, TMEM87B, TMEM8B, TMEM9, TMEM91, TMEM94, TMEM97, TMEM98,
TMEM9B, TMF1, TMIGD3, TMLHE, TMOD1, TMOD2, TMOD3, TMPO, TMPPE, TMPRSS11E, TMPRSS12, TMPRSS13, TMPRSS15, TMPRSS2, TMPRSS3, TMPRSS4, TMPRSS7, TMPRSS9, TMSB10, TMSB15A, TMSB15B, TMSB4X, TMT1A, TMT1B, TMTC1,
TMTC2, TMTC3, TMTC4, TMUB1, TMUB2, TMX1, TMX2, TMX3, TMX4, TNC, TNF, TNFAIP1, TNFAIP2, TNFAIP3, TNFAIP8, TNFRSF10A, TNFRSF10B, TNFRSF10C, TNFRSF11A, TNFRSF11B, TNFRSF12A, TNFRSF14, TNFRSF18, TNFRSF19, TNFRSF1A,
TNFRSF1B, TNFRSF21, TNFRSF8, TNFRSF9, TNFSF10, TNFSF11, TNFSF12, TNFSF13, TNFSF9, TNIK, TNIP1, TNIP2, TNK1, TNK2, TNKS, TNKS2, TNNC1, TNNC2, TNNI3, TNNI3K, TNNT1, TNPO1, TNPO2, TNPO3, TNRC18,
TNRC6A, TNRC6B, TNRC6C, TNS1, TNS2, TNS3, TNS4, TOB1, TOB2, TOE1, TOGARAM1, TOGARAM2, TOLLIP, TOM1, TOM1L1, TOM1L2, TOMM20, TOMM20L, TOMM22, TOMM34, TOMM40, TOMM40L, TOMM5, TOMM6, TOMM7,
TOMM70, TONSL, TOP1, TOP1MT, TOP2A, TOP2B, TOP3A, TOP3B, TOP6BL, TOPBP1, TOPORS, TOR1A, TOR1AIP1, TOR1AIP2, TOR1B, TOR2A, TOR3A, TOR4A, TOX2, TOX3, TOX4, TP53, TP53BP1, TP53BP2, TP53I11,
TP53I13, TP53I3, TP53INP1, TP53INP2, TP53RK, TP53TG5, TP73, TPBG, TPBGL, TPCN1, TPCN2, TPD52, TPD52L1, TPD52L2, TPGS1, TPGS2, TPH2, TPI1, TPK1, TPM1, TPM2, TPM3, TPM4, TPMT, TPP1,
TPP2, TPPP, TPR, TPRA1, TPRG1, TPRG1L, TPRKB, TPRN, TPRX1, TPST1, TPST2, TPT1, TPX2, TRA2A, TRA2B, TRABD, TRABD2A, TRABD2B, TRADD, TRAF1, TRAF2, TRAF3, TRAF3IP2, TRAF4, TRAF5,
TRAF6, TRAF7, TRAFD1, TRAIP, TRAJ59, TRAK1, TRAK2, TRAM1, TRAM1L1, TRAM2, TRANK1, TRAP1, TRAPPC1, TRAPPC10, TRAPPC11, TRAPPC12, TRAPPC13, TRAPPC14, TRAPPC2, TRAPPC2B, TRAPPC2L, TRAPPC3, TRAPPC4, TRAPPC5, TRAPPC6A,
TRAPPC6B, TRAPPC8, TRAPPC9, TRBJ2-1, TRBJ2-2, TRBV13, TRBV29-1, TRBV30, TRDMT1, TREH, TRERF1, TREX1, TREX2, TRH, TRHDE, TRIAP1, TRIB1, TRIB2, TRIB3, TRIL, TRIM11, TRIM13, TRIM14, TRIM16, TRIM16L,
TRIM17, TRIM2, TRIM21, TRIM23, TRIM24, TRIM25, TRIM26, TRIM27, TRIM28, TRIM29, TRIM3, TRIM32, TRIM33, TRIM34, TRIM35, TRIM36, TRIM37, TRIM38, TRIM39, TRIM4, TRIM41, TRIM44, TRIM45, TRIM46, TRIM47,
TRIM5, TRIM52, TRIM56, TRIM58, TRIM59, TRIM6, TRIM6-TRIM34, TRIM62, TRIM65, TRIM67, TRIM68, TRIM69, TRIM7, TRIM77, TRIM8, TRIM9, TRIML2, TRIO, TRIOBP, TRIP10, TRIP11, TRIP12, TRIP13, TRIP4, TRIP6,
TRIQK, TRIR, TRIT1, TRMO, TRMT1, TRMT10A, TRMT10B, TRMT10C, TRMT11, TRMT112, TRMT13, TRMT1L, TRMT2A, TRMT2B, TRMT44, TRMT5, TRMT6, TRMT61A, TRMT61B, TRMT9B, TRMU, TRNAU1AP, TRNP1, TRNT1, TRO,
TROAP, TRPA1, TRPC1, TRPC3, TRPC4, TRPC4AP, TRPC5, TRPC6, TRPC7, TRPM3, TRPM4, TRPM6, TRPM7, TRPM8, TRPS1, TRPT1, TRPV3, TRPV4, TRPV6, TRRAP, TRUB1, TRUB2, TSACC, TSC1, TSC2,
TSC22D1, TSC22D2, TSC22D3, TSC22D4, TSEN15, TSEN2, TSEN34, TSEN54, TSFM, TSG101, TSGA10, TSGA10IP, TSHR, TSHZ1, TSHZ3, TSKU, TSLIG1, TSLIG2, TSLIG3A, TSLIG3B, TSLIG3C, TSLP, TSN, TSNARE1, TSNAX,
TSNAX-DISC1, TSNAXIP1, TSPAN1, TSPAN10, TSPAN11, TSPAN12, TSPAN13, TSPAN14, TSPAN15, TSPAN16, TSPAN17, TSPAN18, TSPAN19, TSPAN2, TSPAN3, TSPAN31, TSPAN33, TSPAN4, TSPAN5, TSPAN6, TSPAN7, TSPAN9, TSPEAR, TSPO, TSPYL1,
TSPYL2, TSPYL4, TSR1, TSR2, TSR3, TSSC4, TSSK3, TSSK6, TST, TSTD1, TSTD2, TSTD3P, TTBK1, TTBK2, TTC1, TTC12, TTC13, TTC14, TTC16, TTC17, TTC19, TTC21A, TTC21B, TTC22, TTC23,
TTC23L, TTC27, TTC28, TTC3, TTC31, TTC32, TTC33, TTC38, TTC39A, TTC39B, TTC39C, TTC4, TTC5, TTC6, TTC7A, TTC7B, TTC8, TTC9, TTC9B, TTC9C, TTF1, TTF2, TTI1, TTI2, TTK,
TTL, TTLL1, TTLL11, TTLL12, TTLL13, TTLL3, TTLL4, TTLL5, TTLL6, TTLL7, TTLL9, TTPAL, TTYH1, TTYH3, TUB, TUBA1A, TUBA1B, TUBA1C, TUBA4A, TUBA4B, TUBB, TUBB2A, TUBB2B, TUBB3, TUBB4A,
TUBB4B, TUBB6, TUBB8, TUBD1, TUBE1, TUBG1, TUBG2, TUBGCP2, TUBGCP3, TUBGCP4, TUBGCP5, TUBGCP6, TUFM, TUFT1, TULP3, TULP4, TUNAR, TUSC1, TUSC2, TUSC3, TUT1, TUT4, TUT7, TVP23B, TVP23C,
TWF1, TWF2, TWIST1, TWIST2, TWNK, TWSG1, TXLNA, TXLNG, TXN, TXN2, TXNDC11, TXNDC12, TXNDC15, TXNDC16, TXNDC17, TXNDC5, TXNDC9, TXNIP, TXNL1, TXNL4A, TXNL4B, TXNRD1, TXNRD2, TXNRD3, TYK2,
TYMP, TYMS, TYRO3, TYRP1, TYSND1, TYW1, TYW1B, TYW2, TYW3, TYW5, TZMP1, U2AF1L4, U2AF2, U2SURP, UACA, UAP1, UAP1L1, UBA1, UBA2, UBA3, UBA5, UBA52, UBA6, UBAC1, UBAC2,
UBALD1, UBALD2, UBAP1, UBAP1L, UBAP2, UBAP2L, UBASH3B, UBB, UBC, UBE2A, UBE2B, UBE2C, UBE2D1, UBE2D2, UBE2D3, UBE2D4, UBE2E1, UBE2E2, UBE2E3, UBE2F, UBE2F-SCLY, UBE2G1, UBE2G2, UBE2H, UBE2I,
UBE2J1, UBE2J2, UBE2K, UBE2L3, UBE2L5, UBE2L6, UBE2M, UBE2N, UBE2O, UBE2Q1, UBE2Q2, UBE2R2, UBE2S, UBE2T, UBE2V1, UBE2V2, UBE2W, UBE2Z, UBE3A, UBE3B, UBE3C, UBE3D, UBE4A, UBE4B, UBFD1,
UBIAD1, UBL3, UBL4A, UBL5, UBL7, UBLCP1, UBN1, UBN2, UBOX5, UBP1, UBQLN1, UBQLN2, UBQLN4, UBR1, UBR2, UBR3, UBR4, UBR5, UBR7, UBTD1, UBTD2, UBTF, UBXN1, UBXN10, UBXN11,
UBXN2A, UBXN2B, UBXN4, UBXN6, UBXN7, UBXN8, UCHL1, UCHL3, UCHL5, UCK1, UCK2, UCKL1, UCN, UCP1, UCP2, UEVLD, UFC1, UFD1, UFL1, UFM1, UFSP1, UFSP2, UGCG, UGDH, UGGT1,
UGGT2, UGP2, UGT2B15, UGT3A1, UGT3A2, UGT8, UHMK1, UHRF1, UHRF2, UIMC1, ULBP1, ULBP2, ULBP3, ULK1, ULK2, ULK3, ULK4, UMAD1, UMPS, UNC119, UNC119B, UNC13B, UNC13C, UNC13D, UNC45A,
UNC50, UNC5A, UNC5B, UNC5C, UNC5D, UNC79, UNC80, UNC93B1, UNCX, UNG, UNK, UNKL, UPB1, UPF1, UPF2, UPF3A, UPF3B, UPK1A, UPK3B, UPK3BL1, UPP1, UPP2, UPRT, UQCC1, UQCC2,
UQCC3, UQCC4, UQCC5, UQCC6, UQCR10, UQCR11, UQCRB, UQCRC1, UQCRC2, UQCRFS1, UQCRH, UQCRQ, URB1, URB2, URGCP, URGCP-MRPS24, URI1, URM1, UROD, UROS, USB1, USE1, USF1, USF2, USH1C,
USHBP1, USO1, USP1, USP10, USP11, USP12, USP13, USP14, USP15, USP16, USP18, USP19, USP2, USP20, USP21, USP22, USP24, USP25, USP27X, USP28, USP3, USP30, USP31, USP32, USP33,
USP34, USP35, USP36, USP37, USP38, USP39, USP4, USP40, USP41P, USP42, USP43, USP44, USP45, USP46, USP47, USP48, USP49, USP5, USP53, USP54, USP6, USP6NL, USP7, USP8, USP9X,
USPL1, UST, UTP11, UTP14A, UTP15, UTP18, UTP20, UTP23, UTP25, UTP3, UTP4, UTP6, UTRN, UTS2, UTS2B, UVRAG, UVSSA, UXS1, UXT, VAC14, VAMP1, VAMP2, VAMP3, VAMP4, VAMP7,
VAMP8, VANGL1, VANGL2, VAPA, VAPB, VARS1, VARS2, VASH1, VASH2, VASN, VASP, VAT1, VAT1L, VAV1, VAV2, VAV3, VAX1, VAX2, VBP1, VCAM1, VCAN, VCF1, VCF2, VCL, VCP,
VCPIP1, VCPKMT, VDAC1, VDAC2, VDAC3, VDR, VEGFA, VEGFB, VEPH1, VEZF1, VEZT, VGF, VGLL2, VGLL3, VGLL4, VHL, VIL1, VILL, VIM, VIPAS39, VIPR1, VIRMA, VKORC1, VKORC1L1, VLDLR,
VMA12, VMA21, VMA22, VMAC, VMO1, VMP1, VNN3P, VOPP1, VPS11, VPS13A, VPS13B, VPS13C, VPS13D, VPS16, VPS18, VPS25, VPS26A, VPS26B, VPS26C, VPS28, VPS29, VPS33A, VPS33B, VPS35, VPS35L,
VPS36, VPS37A, VPS37B, VPS37C, VPS37D, VPS39, VPS41, VPS45, VPS4A, VPS4B, VPS50, VPS51, VPS52, VPS53, VPS54, VPS72, VPS8, VPS9D1, VRK1, VRK2, VRK3, VRTN, VSIG10, VSIG10L, VSIG2,
VSIG8, VSNL1, VSTM2A, VTA1, VTCN1, VTI1A, VTI1B, VTN, VWA1, VWA3B, VWA5A, VWA5B1, VWA5B2, VWA7, VWA8, VWCE, VWDE, VWF, VXN, WAC, WAPL, WARS1, WARS2, WAS, WASF1,
WASF2, WASF3, WASHC2A, WASHC2C, WASHC3, WASHC4, WASHC5, WASL, WBP1, WBP11, WBP1L, WBP2, WBP2NL, WBP4, WDCP, WDFY1, WDFY2, WDFY3, WDHD1, WDPCP, WDR1, WDR11, WDR12, WDR13, WDR17,
WDR18, WDR19, WDR20, WDR24, WDR25, WDR26, WDR27, WDR3, WDR31, WDR33, WDR35, WDR36, WDR37, WDR38, WDR4, WDR41, WDR43, WDR44, WDR45, WDR45B, WDR46, WDR47, WDR48, WDR5, WDR53,
WDR54, WDR55, WDR59, WDR5B, WDR6, WDR62, WDR7, WDR70, WDR72, WDR73, WDR74, WDR75, WDR76, WDR77, WDR81, WDR82, WDR83, WDR83OS, WDR86, WDR87, WDR89, WDR90, WDR91, WDR93, WDSUB1,
WDTC1, WEE1, WFDC1, WFDC3, WFIKKN1, WFS1, WHAMM, WHR1, WHRN, WIF1, WIPF1, WIPF2, WIPF3, WIPI1, WIPI2, WIZ, WLS, WNK1, WNK2, WNK3, WNK4, WNT10A, WNT10B, WNT11, WNT2B,
WNT3, WNT4, WNT5A, WNT5B, WNT6, WNT7A, WNT7B, WNT9A, WRAP53, WRAP73, WRNIP1, WSB1, WSB2, WSCD1, WSCD2, WT1, WTAP, WTIP, WWC1, WWC2, WWC3, WWOX, WWP1, WWP2, WWTR1,
XAB2, XBP1, XDH, XG, XIAP, XKR4, XKR5, XKR6, XKR7, XKR9, XPA, XPC, XPNPEP1, XPNPEP3, XPO1, XPO4, XPO5, XPO6, XPO7, XPOT, XPR1, XRCC1, XRCC2, XRCC3, XRCC4,
XRCC5, XRCC6, XRN1, XRN2, XRRA1, XTBD1, XXYLT1, XYLB, XYLT1, XYLT2, YAE1, YAF2, YAP1, YARS1, YARS2, YBEY, YBX1, YBX2, YBX3, YDJC, YEATS2, YEATS4, YES1, YIF1A, YIF1B,
YIPF1, YIPF2, YIPF3, YIPF4, YIPF5, YIPF6, YJU2, YJU2B, YKT6, YLPM1, YME1L1, YOD1, YPEL1, YPEL2, YPEL3, YPEL5, YRDC, YTHDC1, YTHDC2, YTHDF1, YTHDF2, YTHDF3, YWHAB, YWHAE, YWHAG,
YWHAH, YWHAQ, YWHAZ, YY1, YY1AP1, ZACN, ZAP70, ZAR1L, ZBBX, ZBED10P, ZBED11, ZBED3, ZBED4, ZBED5, ZBED6, ZBED8, ZBED8L, ZBTB1, ZBTB10, ZBTB11, ZBTB12, ZBTB14, ZBTB16, ZBTB17, ZBTB18,
ZBTB2, ZBTB20, ZBTB21, ZBTB22, ZBTB24, ZBTB25, ZBTB26, ZBTB3, ZBTB32, ZBTB33, ZBTB34, ZBTB35, ZBTB37, ZBTB38, ZBTB39, ZBTB4, ZBTB40, ZBTB41, ZBTB43, ZBTB44, ZBTB45, ZBTB46, ZBTB47, ZBTB48, ZBTB49,
ZBTB5, ZBTB6, ZBTB7A, ZBTB7B, ZBTB7C, ZBTB8A, ZBTB9, ZC2HC1A, ZC2HC1C, ZC3H10, ZC3H11A, ZC3H12A, ZC3H12C, ZC3H13, ZC3H14, ZC3H15, ZC3H18, ZC3H3, ZC3H4, ZC3H6, ZC3H7A, ZC3H7B, ZC3H8, ZC3HAV1, ZC3HAV1L,
ZC3HC1, ZC4H2, ZCCHC10, ZCCHC12, ZCCHC14, ZCCHC17, ZCCHC18, ZCCHC2, ZCCHC24, ZCCHC4, ZCCHC7, ZCCHC8, ZCCHC9, ZCRB1, ZCWPW1, ZCWPW2, ZDBF2, ZDHHC1, ZDHHC12, ZDHHC13, ZDHHC14, ZDHHC15, ZDHHC16, ZDHHC17, ZDHHC18,
ZDHHC2, ZDHHC20, ZDHHC21, ZDHHC22, ZDHHC23, ZDHHC24, ZDHHC3, ZDHHC4, ZDHHC5, ZDHHC6, ZDHHC7, ZDHHC8, ZDHHC9, ZEB1, ZEB2, ZER1, ZFAND1, ZFAND2A, ZFAND2B, ZFAND3, ZFAND4, ZFAND5, ZFAND6, ZFAT, ZFC3H1,
ZFHX2, ZFHX3, ZFHX4, ZFP1, ZFP14, ZFP2, ZFP28, ZFP3, ZFP30, ZFP36, ZFP36L1, ZFP36L2, ZFP37, ZFP41, ZFP42, ZFP62, ZFP64, ZFP69, ZFP69B, ZFP82, ZFP90, ZFP91, ZFP91-CNTF, ZFPL1, ZFPM1,
ZFPM2, ZFR, ZFTA, ZFTRAF1, ZFX, ZFYVE1, ZFYVE16, ZFYVE19, ZFYVE21, ZFYVE26, ZFYVE27, ZFYVE28, ZFYVE9, ZG16B, ZGPAT, ZGRF1, ZHX1, ZHX1-C8orf76, ZHX2, ZHX3, ZIC1, ZIC2, ZIC3, ZIC4, ZIC5,
ZKSCAN1, ZKSCAN2, ZKSCAN3, ZKSCAN4, ZKSCAN5, ZKSCAN8, ZMAT1, ZMAT2, ZMAT3, ZMAT4, ZMAT5, ZMIZ1, ZMIZ2, ZMPSTE24, ZMYM1, ZMYM2, ZMYM3, ZMYM4, ZMYM5, ZMYM6, ZMYND10, ZMYND11, ZMYND12, ZMYND15, ZMYND19,
ZMYND8, ZNF10, ZNF100, ZNF101, ZNF106, ZNF107, ZNF112, ZNF114, ZNF117, ZNF12, ZNF121, ZNF133, ZNF134, ZNF135, ZNF136, ZNF138, ZNF14, ZNF140, ZNF141, ZNF142, ZNF143, ZNF146, ZNF148, ZNF155, ZNF16,
ZNF160, ZNF165, ZNF169, ZNF17, ZNF174, ZNF175, ZNF177, ZNF18, ZNF180, ZNF181, ZNF182, ZNF184, ZNF185, ZNF189, ZNF19, ZNF195, ZNF197, ZNF2, ZNF20, ZNF200, ZNF202, ZNF205, ZNF207, ZNF211, ZNF212,
ZNF213, ZNF214, ZNF215, ZNF217, ZNF219, ZNF221, ZNF222, ZNF223, ZNF224, ZNF225, ZNF226, ZNF227, ZNF229, ZNF23, ZNF230, ZNF232, ZNF233, ZNF234, ZNF235, ZNF236, ZNF239, ZNF24, ZNF248, ZNF25, ZNF250,
ZNF251, ZNF253, ZNF254, ZNF256, ZNF26, ZNF260, ZNF263, ZNF264, ZNF266, ZNF267, ZNF268, ZNF273, ZNF274, ZNF276, ZNF277, ZNF28, ZNF280A, ZNF280B, ZNF280C, ZNF280D, ZNF281, ZNF282, ZNF283, ZNF284, ZNF285,
ZNF286A, ZNF286B, ZNF287, ZNF292, ZNF296, ZNF3, ZNF30, ZNF300, ZNF302, ZNF304, ZNF311, ZNF316, ZNF317, ZNF318, ZNF319, ZNF32, ZNF320, ZNF321P, ZNF322, ZNF324, ZNF324B, ZNF326, ZNF329, ZNF331, ZNF333,
ZNF334, ZNF335, ZNF337, ZNF33A, ZNF33B, ZNF34, ZNF341, ZNF343, ZNF345, ZNF346, ZNF347, ZNF35, ZNF350, ZNF354A, ZNF354B, ZNF354C, ZNF358, ZNF362, ZNF365, ZNF367, ZNF37A, ZNF382, ZNF383, ZNF384, ZNF385A,
ZNF385B, ZNF385C, ZNF391, ZNF394, ZNF395, ZNF396, ZNF397, ZNF398, ZNF404, ZNF407, ZNF408, ZNF41, ZNF410, ZNF414, ZNF415, ZNF416, ZNF417, ZNF418, ZNF419, ZNF420, ZNF423, ZNF425, ZNF426, ZNF428, ZNF429,
ZNF43, ZNF430, ZNF431, ZNF432, ZNF433, ZNF436, ZNF438, ZNF439, ZNF44, ZNF440, ZNF441, ZNF442, ZNF443, ZNF444, ZNF445, ZNF446, ZNF449, ZNF45, ZNF451, ZNF460, ZNF461, ZNF462, ZNF467, ZNF468, ZNF470,
ZNF473, ZNF48, ZNF480, ZNF483, ZNF484, ZNF485, ZNF486, ZNF487, ZNF488, ZNF490, ZNF491, ZNF492, ZNF493, ZNF496, ZNF497, ZNF500, ZNF501, ZNF502, ZNF503, ZNF506, ZNF507, ZNF510, ZNF511, ZNF511-PRAP1, ZNF512,
ZNF512B, ZNF513, ZNF514, ZNF516, ZNF517, ZNF518A, ZNF518B, ZNF519, ZNF521, ZNF524, ZNF525, ZNF526, ZNF527, ZNF528, ZNF529, ZNF530, ZNF532, ZNF536, ZNF540, ZNF543, ZNF544, ZNF546, ZNF547, ZNF548, ZNF549,
ZNF550, ZNF551, ZNF552, ZNF554, ZNF555, ZNF556, ZNF557, ZNF558, ZNF559, ZNF561, ZNF562, ZNF563, ZNF564, ZNF565, ZNF566, ZNF567, ZNF568, ZNF569, ZNF57, ZNF570, ZNF571, ZNF572, ZNF573, ZNF574, ZNF575,
ZNF576, ZNF577, ZNF578, ZNF579, ZNF580, ZNF581, ZNF582, ZNF583, ZNF584, ZNF585A, ZNF585B, ZNF586, ZNF587, ZNF587B, ZNF589, ZNF592, ZNF593, ZNF594, ZNF595, ZNF596, ZNF597, ZNF598, ZNF599, ZNF600, ZNF605,
ZNF606, ZNF607, ZNF608, ZNF609, ZNF610, ZNF611, ZNF613, ZNF614, ZNF615, ZNF616, ZNF619, ZNF620, ZNF621, ZNF622, ZNF623, ZNF624, ZNF625, ZNF625-ZNF20, ZNF626, ZNF627, ZNF628, ZNF629, ZNF630, ZNF638, ZNF639,
ZNF641, ZNF644, ZNF646, ZNF649, ZNF652, ZNF653, ZNF654, ZNF655, ZNF658, ZNF66, ZNF664, ZNF665, ZNF667, ZNF668, ZNF669, ZNF670, ZNF670-ZNF695, ZNF671, ZNF672, ZNF674, ZNF675, ZNF677, ZNF678, ZNF680, ZNF681,
ZNF682, ZNF683, ZNF684, ZNF687, ZNF688, ZNF689, ZNF69, ZNF691, ZNF692, ZNF695, ZNF696, ZNF697, ZNF699, ZNF7, ZNF70, ZNF700, ZNF701, ZNF703, ZNF704, ZNF706, ZNF707, ZNF708, ZNF709, ZNF71, ZNF710,
ZNF711, ZNF713, ZNF714, ZNF716, ZNF717, ZNF718, ZNF721, ZNF724, ZNF726, ZNF727, ZNF729, ZNF730, ZNF732, ZNF736, ZNF737, ZNF738, ZNF74, ZNF740, ZNF746, ZNF747, ZNF749, ZNF750, ZNF75A, ZNF75D, ZNF76,
ZNF761, ZNF763, ZNF764, ZNF765, ZNF766, ZNF768, ZNF77, ZNF770, ZNF771, ZNF772, ZNF773, ZNF774, ZNF775, ZNF776, ZNF777, ZNF778, ZNF780A, ZNF780B, ZNF781, ZNF782, ZNF783, ZNF784, ZNF785, ZNF786, ZNF787,
ZNF788P, ZNF789, ZNF79, ZNF790, ZNF791, ZNF792, ZNF793, ZNF799, ZNF8, ZNF800, ZNF804A, ZNF804B, ZNF805, ZNF808, ZNF81, ZNF813, ZNF814, ZNF816, ZNF821, ZNF823, ZNF827, ZNF829, ZNF83, ZNF830, ZNF836,
ZNF837, ZNF839, ZNF84, ZNF841, ZNF843, ZNF844, ZNF845, ZNF846, ZNF85, ZNF850, ZNF852, ZNF853, ZNF860, ZNF862, ZNF865, ZNF875, ZNF878, ZNF879, ZNF880, ZNF888, ZNF891, ZNF90, ZNF91, ZNF92, ZNF93,
ZNF98, ZNF99, ZNFX1, ZNG1B, ZNG1C, ZNG1E, ZNHIT1, ZNHIT2, ZNHIT3, ZNHIT6, ZNRD2, ZNRF1, ZNRF2, ZNRF3, ZP2, ZP3, ZPBP, ZPR1, ZRANB2, ZRANB3, ZRSR2, ZSCAN1, ZSCAN10, ZSCAN12, ZSCAN16,
ZSCAN18, ZSCAN2, ZSCAN20, ZSCAN21, ZSCAN22, ZSCAN23, ZSCAN25, ZSCAN26, ZSCAN29, ZSCAN30, ZSCAN31, ZSCAN32, ZSCAN5A, ZSCAN9, ZSWIM1, ZSWIM3, ZSWIM4, ZSWIM5, ZSWIM6, ZSWIM7, ZSWIM8, ZSWIM9, ZUP1, ZW10, ZWILCH,
ZWINT, ZXDC, ZYG11A, ZYG11B, ZYX, ZZEF1, ZZZ3
